Pathway: Malate-aspartate shuttle
Species: Rattus norvegicus
Database: Reactome, Enrichment Map gene sets
Identifier: 10183823
Note: members projected from human orthologs

Genes (9):
Slc25a22, Got2, Slc25a12, Slc25a18, Mdh1, Slc25a11, Slc25a13, Mdh2, Got1
